GO term: dendrite development
Species: Bos taurus
Database: Gene Ontology annotations
Description: The process whose specific outcome is the progression of the dendrite over time, from its formation to the mature structure.
Identifier: GO:0016358
Parent terms: is a neuron projection development; is a anatomical structure development
Child terms with annotated genes: dendrite regeneration (1); dendrite morphogenesis (18); dendritic spine development (12); basal dendrite development (1)
Aspect: biological process
Evidence codes: IBA biological aspect of ancestor; IEA electronic annotation; ISS sequence or structural similarity

Genes annotated directly (2):
- ACTL6B (actin like 6B): involved in, ISS; IEA
- GHRL (ghrelin and obestatin prepropeptide): involved in, ISS

Genes annotated directly: involved in, IEA (4):
PRICKLE1 TRAPPC4 FLRT1 MPDZ

Genes annotated directly: involved in, IBA (7):
- NTN5 (netrin 5)
- MAP1A (microtubule associated protein 1A)
- LOC112445816 (proto-oncogene DBL-like)
- MAP1B (microtubule associated protein 1B)
- MAP1S (microtubule associated protein 1S)
- NTN1 (netrin 1)
- SCARF1 (scavenger receptor class F member 1)

Further genes annotated to more specific terms (22):
ABITRAM BLOC1S6 CAMK2A CDC42 CTNND2 DLG4 DOCK10 EPHB1 EPHB2 MAP2 MAP6 MAPK8IP2 MEF2A PTN SDC2 SHANK1 SLC12A5 SRGAP2 TAOK2 TMEM106B WASL ZNF365
